Disease: microcephaly 1, primary, autosomal recessive
Species: Homo sapiens
Database: GenCC gene-disease validity submissions
Identifier: MONDO:0009617

Genes (1):
- MCPH1 (microcephalin 1): strong (autosomal recessive, Labcorp Genetics (formerly Invitae)) PMID:20978018; definitive (autosomal recessive, G2P) PMID:7693575 PMID:11857108
